GO term: neutrophil degranulation
Species: Mus musculus
Database: Gene Ontology annotations
Description: The regulated exocytosis of secretory granules containing preformed mediators such as proteases, lipases, and inflammatory mediators by a neutrophil.
Identifier: GO:0043312
Synonyms: neutrophil granule exocytosis
Parent terms: is a leukocyte degranulation; part of neutrophil activation involved in immune response; part of neutrophil mediated immunity
Aspect: biological process
Evidence codes: IDA direct assay; IEA electronic annotation; IMP mutant phenotype; ISO sequence orthology; ISS sequence or structural similarity

Genes annotated directly (6):
- Anxa3 (annexin A3): involved in, IEA; ISO
- Myo1f (myosin IF): acts upstream of or within, IMP (occurs in neutrophil) PMID:17023661
- Stx11 (syntaxin 11): acts upstream of or within, IMP PMID:23042080
- Stxbp2 (syntaxin binding protein 2): involved in, IEA
- Stxbp3 (syntaxin binding protein 3): involved in, IEA
- Vamp7 (vesicle-associated membrane protein 7): involved in, ISO; ISS PMID:14993220

Shown not to apply (1):
- Pikfyve (phosphoinositide kinase, FYVE type zinc finger containing): involved in, IDA PMID:28779020
